Organism: Pseudomonas aeruginosa PAO1
Source: Gene Ontology annotations
Aspect: molecular function
Evidence codes: IDA direct assay; IEA electronic annotation

Genes annotated directly (2):
- PA1538 (flavin-containing monooxygenase): enables, IDA PMID:18051317; IEA
- pobA (4-hydroxybenzoate 3-monooxygenase): enables, IEA

Further genes annotated to more specific terms (8):
pqsH, PA2097, PA1208, ubiH, phzS, PA5221, PA0655, pqsL

GO term: oxidoreductase activity, acting on paired donors, with incorporation or reduction of molecular oxygen, NAD(P)H as one donor, and incorporation of one atom of oxygen
Catalysis of an oxidation-reduction (redox) reaction in which hydrogen or electrons are transferred from NADH or NADPH and one other donor, and one atom of oxygen is incorporated into one donor.
Identifier: GO:0016709
Parent terms: is a monooxygenase activity; is a oxidoreductase activity, acting on paired donors, with incorporation or reduction of molecular oxygen
Child terms with annotated genes: N,N-dimethylaniline monooxygenase activity (3); 2-octaprenyl-6-methoxyphenol hydroxylase activity (1); 3-(3-hydroxyphenyl)propionate hydroxylase activity (1); 4-hydroxybenzoate 3-monooxygenase activity (1); 4-hydroxybenzoate 3-monooxygenase [NAD(P)H] activity (1); 2-polyprenylphenol 6-hydroxylase activity (1); 2-heptyl-3-hydroxy-4(1H)-quinolone synthase activity (1); 5-methylphenazine-1-carboxylate 1-monooxygenase (NADH) activity (1); 3-demethoxyubiquinone 3-hydroxylase (NADH) activity (1)
